septin cytoskeleton organization
Mus musculus, Gene Ontology annotations

A process that is carried out at the cellular level which results in the assembly, arrangement of constituent parts, or disassembly of cytoskeletal structures comprising septin complexes and their associated proteins.

Identifier: GO:0032185
Synonyms: septin cytoskeleton organisation
Parent terms: is a cytoskeleton organization
Child terms with annotated genes: septin ring organization (3)
Aspect: biological process
Evidence codes: IEA electronic annotation; IMP mutant phenotype; ISO sequence orthology; ISS sequence or structural similarity

Genes annotated directly (5):
- Dchs1 (dachsous cadherin related 1): acts upstream of or within, IMP PMID:35200715
- Septin12 (septin 12): involved in, IEA
- Wdpcp (WD repeat containing planar cell polarity effector): involved in, ISS
- Septin9 (septin 9): acts upstream of or within, IMP PMID:35200715 | involved in, IEA
- Lrch3 (leucine-rich repeats and calponin homology (CH) domain containing 3): involved in, ISS; ISO

Further genes annotated to more specific terms (2):
Rtkn, Anln
